Phenotype: Abnormal circulating potassium concentration
Species: Homo sapiens
Database: Human Phenotype Ontology gene annotations
Description: Any deviation from the normal concentration of potassium(1+) in the blood circulation.
Identifier: HP:0011042
Synonyms: Abnormal blood K concentration; Abnormal blood potassium concentration; Abnormal potassium(1+) level; Abnormality of potassium homeostasis
Parent terms: is a Abnormal circulating monovalent inorganic cation concentration
Child terms with annotated genes: Hyperkalemia (42); Hypokalemia (64); Pseudohyperkalemia (1); Hyperkalemia while symptomatic (1)

Genes with this phenotype in their diseases (4):
- KCNN4 (potassium calcium-activated channel subfamily N member 4): Dehydrated hereditary stomatocytosis (ORPHA:3202, frequent)
- SCN4A (sodium voltage-gated channel alpha subunit 4): Paramyotonia congenita of Von Eulenburg (ORPHA:684, occasional)
- SLC4A1 (solute carrier family 4 member 1 (Diego blood group)): Dehydrated hereditary stomatocytosis (ORPHA:3202, frequent)
- PIEZO1 (piezo type mechanosensitive ion channel component 1 (Er blood group)): Dehydrated hereditary stomatocytosis (ORPHA:3202, frequent)

Genes in whose patients this phenotype was looked for and not seen (1):
- SCN4A : paramyotonia congenita of Von Eulenburg (OMIM:168300, 0/1)

Further genes annotated to more specific terms (96):
ABCB6, AIP, ALDOA, ASL, ATP1A1, ATP6V0A4, ATP6V1B1, BMPR1A, BSND, CA12, CACNA1D, CACNA1S, CASR, CDH23, CDKN2A, CLCN2, CLCNKA, CLCNKB, CLDN10, CTNNB1, CTNS, CUL3, CYP11A1, CYP11B1, CYP11B2,
CYP17A1, DEF6, EHHADH, FXYD2, GABRA3, GATM, GEMIN4, H6PD, HSD11B1, HSD11B2, HSD3B2, INSR, INVS, KCNE3, KCNJ1, KCNJ10, KCNJ18, KCNJ2, KCNJ5, KLHL3, LPIN1, MAGED2, MC2R, MRAP, MT-CO1,
MT-CO3, NDUFAF6, NFKB2, NHEJ1, NNT, NR0B1, NR3C1, NR3C2, NUP214, OAS2, OBSCN, OCRL, PAX2, PBX1, PKD2, POLG2, POR, PRKAR1A, RRAGD, RYR1, SAMD9, SCNN1A, SCNN1B, SCNN1G, SEC61A1,
SERPINA6, SLC12A1, SLC12A3, SLC26A3, SLC2A1, SLC2A2, SLC30A9, SLC34A1, SLC4A2, SLC4A4, SMAD4, STAR, TBX19, TERT, TP53, TXNRD2, UNC45A, USP8, WNK1, WNK4, ZNRF3
